# PGLYRP1

Organism: Homo sapiens
Source: miEAA, miRTarBase mature

microRNAs (2):
- hsa-miR-16-5p
- hsa-miR-335-5p
